protein phosphatase 1 binding
Canis lupus familiaris, Gene Ontology annotations

Binding to a protein phosphatase 1.

Identifier: GO:0008157
Parent terms: is a protein phosphatase binding
Aspect: molecular function
Evidence codes: IBA biological aspect of ancestor; IEA electronic annotation

Genes annotated directly: enables, IEA (10):
DYNLT4 FER KCNQ1 PHACTR4 PPP1R11 PPP1R15A PPP1R15B SHOC2 SMTNL1 TPRN

Genes annotated directly: enables, IBA; IEA (9):
A0A8I3P812, PPP1R10, PPP1R3A, PPP1R3B, PPP1R3C, PPP1R3D, PPP1R3E, PPP1R3F, SH3RF2
